MAP kinase kinase kinase activity
Dictyostelium discoideum, Gene Ontology annotations

Catalysis of the phosphorylation and activation of a MAP kinase kinase; each MAP kinase kinase can be phosphorylated by any of several MAP kinase kinase kinases.

Identifier: GO:0004709
Synonyms: MAPK/ERK kinase kinase activity; MEKK activity
Parent terms: is a protein serine/threonine kinase activity
Aspect: molecular function
Evidence codes: IEA electronic annotation

Genes annotated directly (1):
- mkkA (F-box-containing protein): enables, IEA
